polar body reabsorbed early emb
Caenorhabditis elegans, WormBase phenotype annotations

Polar body is reabsorbed in the one- to four-cell embryo.

Identifier: WBPhenotype:0001148
Parent terms: is a polar body extrusion defective early emb
Child terms with annotated genes: polar body reabsorbed one two early emb (17)

Genes whose perturbation gives this phenotype (2):
- F32H2.6 (Beta-ketoacyl synthase-like N-terminal domain-containing protein): (RNAi) WBPaper00004811
- fasn-1 (Fatty acid synthase): (RNAi) WBPaper00004811

Further genes annotated to more specific terms (17):
C36B1.14 cyp-31A2 ddx-23 eftu-2 gfat-2 mix-1 npl-4.1 npl-4.2 pcn-1 pri-2 prp-38 rpb-3 rpn-9 ruvb-2 sart-3 spd-5 T04A8.7
